GO term: intracellular iron ion homeostasis
Species: Aspergillus nidulans FGSC A4
Database: Gene Ontology annotations
Description: A homeostatic process involved in the maintenance of a steady state level of iron ions within a cell.
Identifier: GO:0006879
Synonyms: cellular iron ion homeostasis
Parent terms: is a intracellular monoatomic cation homeostasis; is a inorganic ion homeostasis
Child terms with annotated genes: cellular response to iron ion starvation (7); iron import into cell (6)
Aspect: biological process
Evidence codes: IBA biological aspect of ancestor; IEA electronic annotation; IEP expression pattern; IMP mutant phenotype; ISA sequence alignment

Genes annotated directly (9):
- ANIA_01986 (ferroxidase): involved in, IEA
- ANIA_02508 (cysteine desulfurase): involved in, IEA
- ANIA_03686 (uncharacterized protein): involved in, IBA; IEA
- ANIA_05132 (putative mitochondrial GTP/GDP transporter Ggc1): involved in, IEA
- ANIA_07567 (PICOT family protein): involved in, IBA; IEA
- ANIA_07662 (protein freA): involved in, IBA | acts upstream of or within, IEP PMID:12406779; ISA PMID:12406779
- hapX (bZIP transcription factor HapX): acts upstream of or within, IMP PMID:17568774
- sidA: involved in, IBA | acts upstream of or within, IMP PMID:12828635
- sreA (siderophore transcription factor SreA): involved in, IEA | acts upstream of or within, IMP PMID:11555288

Genes annotated directly: involved in, IBA (16):
ANIA_00773, ANIA_01924, ANIA_03208, ANIA_03681, ANIA_03837, ANIA_04655, ANIA_04906, ANIA_04990, ANIA_05633, ANIA_06400, ANIA_07518, ANIA_07981, ANIA_09023, atm1, mac1, sit1

Further genes annotated to more specific terms (9):
- sodA
- mirC (siderophore transporter mirC)
- mirA
- ANIA_08499 (putative siderochrome-iron transporter)
- catA (catalase catA)
- mirB (protein mirB)
- sidC (nonribosomal siderophore peptide synthase SidC)
- ANIA_10893 (uncharacterized protein)
- sod2 (superoxide dismutase sodB)
